Organism: Homo sapiens
Source: Enrichr library UK Biobank GWAS v1
Set type: genes mapped to variants associated with a trait
Resource: https://www.ukbiobank.ac.uk/tag/gwas/

Genes (451):
RELN, RRAGD, NPC1, EIF3C, DNAJB4, COX6A1, NEDD1, KCNH2, PCSK1, TMEM18, SGO1, TLR4, SLC2A2, C12orf42, KANSL1, RNF5, RTN4, SEMA6D, KCNB2, DOCK11, PDE1C, GIPR, TRIB1, PRRC2A, GCNT4,
FAM220A, GINS1, HTR1A, BAG6, GATB, PTBP2, LCORL, POU6F2, SORCS1, TRIP12, GNPDA2, RIT2, YEATS2, PTGFR, MAD1L1, PHF2, ASCL4, HRH4, CCER1, ZEB2, NR2F1, TUBB, DACH2, MED13L, RPS10-NUDT3,
FIBCD1, KCNT2, DUSP13B, STAP1, FPGT-TNNI3K, CDK6, HACE1, PBX2, CA8, CELF1, HIVEP3, JAKMIP3, BCL11B, ECE2, ZNF19, DCAF8L2, CADPS2, BMAL1, DDC, ADCY3, CRTC1, MC4R, PINX1, SCAND3, LAT,
STK33, TRAF3, MBIP, ANAPC4, AUTS2, OLFM4, GRM4, LRFN2, ETAA1, PRKD1, SETD5, RHOA, UBE3D, LMOD1, TRIM27, RSPO3, CPS1, NAALAD2, ABHD17C, TRMT61A, ZBTB38, LINGO1, CCDC171, H2AC6, MC3R,
CGGBP1, MED23, HNF4G, TEX10, AR, PIP5K1B, MPPED2, NUDT3, BLK, BLTP3A, EPB41L4B, PKD1, JHY, CD151, PATJ, ASXL3, BCL2, AGBL4, MAGI2, TPTE2, NFAT5, ANKRD31, ADCY9, C4orf33, SNX11,
EIF5A2, MAP2K5, IRS1, UPK3B, GABRB3, KRTCAP2, SRSF9, KNTC1, NIM1K, BPTF, SLCO3A1, GPR52, FHIT, SMAD3, MACF1, MEX3A, AXIN1, ANAPC10, DEFB112, CRIM1, HINT1, LTBP3, LMX1B, PRSS16, YWHAB,
TLE3, FARP1, DIAPH3, ALKAL2, CENPC, MAFF, ZFP64, OR5V1, ITSN2, NFU1, FLT3, CSMD2, GRP, HLA-A, TNKS, HLA-DQB1, PKHD1, NRXN3, PPP1CB, CAMTA1, CHRDL1, PPARG, RPTOR, ZBTB7A, PARD3B,
STXBP6, RBM19, HR, TSKU, MLLT10, ARPP21, PPFIA3, MAP2K1, TSNARE1, YTHDF3, MACROD2, N4BP2L2, DMXL2, ADGRB2, L3MBTL3, PDZRN4, CCND1, PTPN12, HSD17B12, POC5, BDNF, GRIA1, MTMR11, SLC8A1, CBLL2,
CCNE1, ZBTB7B, CADM1, CRTAC1, KDM2B, DCAF4, SRRM2, POU3F3, AKAP6, EBF2, EXOC4, ITGAL, GP2, BICDL1, CHFR, H2BC5, FOXO3, HTT, ARSJ, PDE4B, GNAT2, ZBTB7C, EDA2R, ZMYM2, TAL1,
IGF1R, COBLL1, BCL7A, SLC25A37, TMEM161B, SKAP1, KLC1, ATP5MF-PTCD1, SNX19, PLA2G6, TEF, FANCD2, SYT16, SKOR1, ILRUN, AFF3, LDLRAD4, TFAP2D, SETBP1, CDH20, PDILT, BTD, GCKR, AGAP1, KCNK3,
METTL4, TTLL11, FAIM2, MAN1A1, CRH, SLC16A7, ADGRL3, DNAJC27, ANKS1B, GPRC5B, ISL1, PIK3C3, ADH1B, H4C6, PCDH9, NECTIN2, ABHD14A, IL12RB1, NEGR1, MCHR2, PSMD9, ARHGEF26, CPNE4, SYT14, UNC79,
LMO3, CTBP2, ESRP1, SLC39A11, AKT3, WNK1, HUWE1, ASIC2, JADE2, SEC16B, WWP2, ZFYVE1, PPARD, ATP6V0A2, DDX20, CADM2, TRIM66, CLN3, FANCL, PHACTR1, RCC1L, DPYD, FAM13A, AK5, LYZL4,
ZIC3, IRF2BPL, ARHGEF6, DMD, BRINP3, MAPK14, TRPS1, AP3B1, ADPGK, TOM1L1, GRID1, FBXL17, CCND2, IGF2BP1, EEF1A2, SHTN1, ACO1, ERI1, ID4, HOMEZ, SLIT2, MEF2C, RANBP17, MAST3, OTOL1,
CCDC85A, CARMIL1, CACNA2D2, SMARCC1, SOX5, FEZF1, EPHA3, DAGLB, PPL, IPO9, RPS6KA5, GTF3A, SSBP2, RAPGEF6, CCND3, PACS1, ULK4, SLC35E2B, AS3MT, OTUD7B, MMS22L, SCG3, SPRY4, IRX4, TNRC6A,
GPR61, BNC2, ADGRL2, MDGA2, GALNT10, PCDH17, FTO, ERBB4, NSUN3, PCDH18, KMT5A, TCF7L2, FAM9B, UBE3B, RTN4RL1, PAX2, GBE1, CEP120, ELAVL4, RARB, HS6ST3, NTNG1, LYPLAL1, POM121C, AGBL2,
LINGO2, TNRC6B, ZMIZ2, ZFHX3, RC3H1, ETS2, CALCR, DAXX, PEPD, ZC3H4, OPRM1, UGT3A2, RMC1, MST1R, GNA12, CACNA1C, ZNF322, DPYSL4, MAML3, LEKR1, RBM26, PURG, LUZP1, ADK, SLC39A8,
ATP2B1, GTPBP2, MYO19, PMFBP1, KLF16, TFAP2B, HLA-G, ZFHX4, SPHKAP, DUSP6, CADPS, ZNF664, WBP2, HEY2, KLF7, ZNF165, GADD45G, DLG4, TEX29, GPX1, RALY, ZNF184, SLC4A10, TMEM219, KIT,
ETV5, AGER, RASA2, PRDM7, STX1B, GPC6, DOCK3, MAPK6, UBTF, SIK3, UBE2E3, CXXC5, STAG1, KRTAP4-16, WDR11, KLF14, NLGN1, PRKAR2A, ZCCHC7, TCEA3, EFNA5, NUDT12, GPR26, SEMA3F, GPR137,
SEL1L

Set: Right arm fat mass 23120 raw
